# response to pain

Organism: Gallus gallus
Source: Gene Ontology annotations
Aspect: biological process
Evidence codes: IEA electronic annotation; ISS sequence or structural similarity

Any process that results in a change in state or activity of a cell or an organism (in terms of movement, secretion, enzyme production, gene expression, etc.) as a result of a pain stimulus. Pain stimuli cause activation of nociceptors, peripheral receptors for pain, include receptors which are sensitive to painful mechanical stimuli, extreme heat or cold, and chemical stimuli.

Genes annotated directly (2):
- RET (ret proto-oncogene): involved in, IEA
- RELN (reelin): involved in, ISS

Further genes annotated to more specific terms (4):
- LOC395944 (voltage-gated sodium channel SNS)
- LPAR5 (lysophosphatidic acid receptor 5)
- MTOR (mechanistic target of rapamycin)
- SLC45A4 (solute carrier family 45 member 4)

Identifier: GO:0048265
Synonyms: physiological response to pain
Parent terms: is a multicellular organismal response to stress
Child terms with annotated genes: behavioral response to pain (4)
